# TG(18:1(11Z)/15:0/18:4(6Z,9Z,12Z,15Z))

Organism: Homo sapiens
Source: Harmonizome dataset HMDB Metabolites of Enzymes
Set type: metabolite
Association: protein-metabolite associations by manual literature curation
Measurement: association by literature curation

Genes (34):
- APOA1 (apolipoprotein A1)
- APOA4 (apolipoprotein A4)
- APOA5 (apolipoprotein A5)
- APOB (apolipoprotein B)
- APOC3 (apolipoprotein C3)
- APOE (apolipoprotein E)
- CD36 (CD36 molecule (CD36 blood group))
- CEL (carboxyl ester lipase)
- CES1 (carboxylesterase 1)
- CETP (cholesteryl ester transfer protein)
- CPT1A (carnitine palmitoyltransferase 1A)
- CPT1B (carnitine palmitoyltransferase 1B)
- CPT2 (carnitine palmitoyltransferase 2)
- DGAT1 (diacylglycerol O-acyltransferase 1)
- DGAT2 (diacylglycerol O-acyltransferase 2)
- LIPA (lipase A, lysosomal acid type)
- LIPC (lipase C, hepatic type)
- LIPE (lipase E, hormone sensitive type)
- LIPF (lipase F, gastric type)
- LIPG (lipase G, endothelial type)
- LPL (lipoprotein lipase)
- MGLL (monoglyceride lipase)
- MOGAT1 (monoacylglycerol O-acyltransferase 1)
- MOGAT2 (monoacylglycerol O-acyltransferase 2)
- MOGAT3 (monoacylglycerol O-acyltransferase 3)
- MTTP (microsomal triglyceride transfer protein)
- P4HB (prolyl 4-hydroxylase subunit beta)
- PLB1 (phospholipase B1)
- PNLIP (pancreatic lipase)
- PNLIPRP1 (pancreatic lipase related protein 1)
- PNLIPRP2 (pancreatic lipase related protein 2 (gene/pseudogene))
- PNPLA3 (patatin like domain 3, 1-acylglycerol-3-phosphate O-acyltransferase)
- PNPLA4 (patatin like domain 4, phospholipase and triacylglycerol lipase)
- SLC27A1 (solute carrier family 27 member 1)

Link: http://www.hmdb.ca/metabolites/HMDB49108
